LYAR
Homo sapiens, Harmonizome dataset Pathway Commons Protein-Protein Interactions

Ly1 antibody reactive.  (NCBI Entrez Gene Database, 55646)

Link: http://www.ncbi.nlm.nih.gov/gene/55646
Set type: interacting protein
Association: protein-protein associations from low-throughput or high-throughput protein-protein interaction data
Measurement: association by data aggregation

Genes (1160):
AAK1, AAMP, ABCF1, ACACA, ACAD11, ACADM, ACAT1, ACIN1, ACOX1, ACTA2, ACTB, ACTBL2, ACTC1, ACTN1, ACTN3, ACTR2, ACTR3, ADSS1, AGL, AGO1, AGO2, AHCY, AHNAK, AHSA1, AIFM1,
AIMP1, AIMP2, AKAP1, AKAP8, AKAP9, ALB, ALDH2, ALDH3A2, ALDH9A1, ALDOC, ALKBH7, ALYREF, AMPD1, ANAPC2, ANAPC5, ANK2, ANKFY1, ANXA1, ANXA2, ANXA4, ANXA7, AP2A1, AP2M1, AP3B1, AP3D1,
AP3M1, AP3S1, APOB, APOBEC3B, ARF1, ARG1, ARPC2, ARSB, ASB2, ASPH, ATAD3A, ATG16L1, ATG2A, ATG3, ATG4B, ATG7, ATP1A2, ATP5F1A, ATP5F1B, ATP5F1C, ATP5F1D, ATP5MG, ATP5PD, ATP5PO, ATP6V1G2,
ATP9A, AZGP1, BAG4, BCAS2, BCKDHA, BCL2L2-PABPN1, BCLAF1, BEND7, BICD1, BMS1, BRD8, BRI3BP, BRIX1, BUB3, BYSL, C11ORF48, C18orf32, C1orf35, C1QBP, C8orf33, CAD, CADM1, CALML5, CALR, CAND1,
CANX, CAPRIN1, CAPZB, CARM1, CAT, CAVIN1, CAVIN3, CBR3, CBS, CCAR1, CCDC106, CCDC124, CCDC180, CCDC86, CCNA2, CCT2, CCT3, CCT4, CCT6A, CCT7, CCT8, CD2, CDC16, CDC42, CDC5L,
CDK3, CDK4, CDSN, CFL1, CGN, CHD4, CHLSN, CHM, CHTOP, CIRBP, CKAP4, CKB, CLASP2, CLCF1, CLIC1, CLNS1A, CLTC, CLTCL1, CNN1, CNN3, CNP, COA6, COPB2, COPG2, COPS5,
COXFA4, CPSF1, CPSF2, CPSF6, CPSF7, CPT1A, CRKL, CSNK2A1, CSNK2A2, CSNK2B, CSTA, CSTB, CSTF3, CTCF, CTNNB1, CTPS1, CTSA, CTSD, CTTN, CUL1, CUL3, CWC15, CWC22, CWC27, CYP2C8,
CYP4Z2P, DAP3, DARS1, DAZAP1, DBN1, DCAF1, DCD, DDB1, DDOST, DDRGK1, DDX1, DDX17, DDX18, DDX21, DDX24, DDX27, DDX28, DDX39A, DDX3X, DDX41, DDX47, DDX5, DDX50, DDX54, DDX56,
DDX6, DECR1, DEK, DGAT2L7P, DHCR24, DHX15, DHX30, DHX36, DHX57, DHX9, DICER1, DKC1, DLAT, DLD, DLGAP4, DLST, DNAAF4, DNAH2, DNAJA1, DNAJB1, DNAJB11, DNAJC10, DNAJC13, DNAJC9, DNM2,
DNTTIP1, DOK1, DOK7, DPF2, DPY30, DSC2, DSG1, DSG4, DSP, DUT, DYNC1LI1, DYNLL1, EBNA1BP2, ECH1, EDC4, EEF1A1, EEF1A2, EEF1B2, EEF1G, EEF2, EFTUD2, EIF2AK2, EIF2B2, EIF2B4, EIF2S1,
EIF2S3, EIF3A, EIF3C, EIF3E, EIF3I, EIF4A1, EIF4A3, EIF4G1, EIF4G3, EIF5A, EIF5A2, EIF6, ELAVL1, EMG1, ENO1, ENO2, ENY2, EP400, EPB41L1, EPB41L2, EPB41L3, EPB41L5, EPDR1, EPPK1, EPRS1,
ESF1, ESR1, ESR2, ESYT1, ESYT2, EWSR1, EXOSC1, EXOSC10, EXOSC2, EXOSC3, EXOSC4, EXOSC5, EXOSC6, EXOSC9, EZR, F7, FAM120A, FAM91A1, FAR1, FARS2, FARSA, FARSB, FASN, FAU, FBL,
FBXL13, FGF18, FGFBP1, FIP1L1, FLCN, FLG, FLG2, FLNA, FLNB, FLNC, FMR1, FNIP1, FTO, FTSJ3, FUBP1, FUS, FXR1, G3BP1, G3BP2, GABARAP, GABARAPL1, GABARAPL2, GAPDH, GAR1, GARS1,
GART, GEMIN4, GFAP, GID8, GIGYF1, GLA, GLYR1, GM2A, GMPPA, GNB1, GNB2, GNB3, GNB4, GNL2, GNL3, GOLGA2, GOLGA3, GOLGA4, GPATCH4, GPATCH8, GPC4, GPC6, GPI, GRK5, GRSF1,
GRWD1, GSN, GSPT1, GSTP1, GTF2I, GTF3C1, GTF3C2, GTF3C3, GTF3C4, GTF3C5, GTPBP10, GTPBP4, GUCY2F, GYG1, GYS1, H1-0, H1-10, H1-2, H1-3, H1-5, H2AC4, H2AZ2, H2BC13, H2BC21, H2BC7,
H4C6, HACD3, HADHA, HADHB, HARS2, HAT1, HCFC1, HCFC2, HDAC1, HDAC2, HDGF, HDLBP, HEATR4, HEXIM1, HLA-B, HNRNPA0, HNRNPA1, HNRNPA1L2, HNRNPA2B1, HNRNPA3, HNRNPAB, HNRNPC, HNRNPCL1, HNRNPD, HNRNPDL,
HNRNPF, HNRNPH1, HNRNPH2, HNRNPH3, HNRNPK, HNRNPL, HNRNPM, HNRNPR, HNRNPU, HNRNPUL1, HNRNPUL2, HP1BP3, HPRT1, HPSE, HR, HSD17B10, HSD17B4, HSDL2, HSP90AA1, HSP90AA2P, HSP90AB1, HSP90B1, HSPA12A, HSPA1B, HSPA1L,
HSPA4, HSPA4L, HSPA5, HSPA6, HSPA7, HSPA8, HSPA9, HSPB1, HSPD1, HSPE1, HSPH1, HTATSF1, HYOU1, IARS1, IFRD1, IFRD2, IGF2BP1, IGF2BP2, IGF2BP3, IGHG2, IGHM, IGKV1-5, ILF2, ILF3, IMMT,
IMPDH2, INTS1, IPO5, IQGAP1, IRGQ, JUP, KANK1, KARS1, KATNAL2, KBTBD6, KCNH2, KCTD12, KCTD17, KEAP1, KHDRBS1, KHSRP, KPNA1, KPNA2, KPNA6, KPNB1, KRI1, KRR1, KRT1, KRT10, KRT13,
KRT14, KRT16, KRT17, KRT2, KRT24, KRT3, KRT31, KRT33B, KRT35, KRT36, KRT4, KRT5, KRT6A, KRT6B, KRT6C, KRT71, KRT75, KRT76, KRT77, KRT78, KRT8, KRT80, KRT82, KRT85, KRT9,
KYAT3, LACTB, LAD1, LAMA5, LANCL1, LARP1, LARP4, LARS1, LAS1L, LDHA, LETM2, LGALS3BP, LGALS7B, LGMN, LGSN, LIN28B, LIN7A, LLGL1, LLPH, LMNA, LONP1, LRPPRC, LRRC1, LRRC15, LRRC59,
LSM2, LSM3, LUC7L2, LUC7L3, LUZP2, MAGT1, MAP1B, MAPKAPK2, MARK2, MARS1, MATR3, MCCC2, MCM3, MCM5, MDC1, MDH2, MED1, MED12, MED13, MED14, MED16, MED17, MED23, MED24, MED27,
MED4, MICU2, MIDEAS, MIF, MKI67, MLLT3, MOGS, MOV10, MPHOSPH10, MPP2, MRM1, MRPL12, MRPL15, MRPL18, MRPL40, MRPL41, MRPL44, MRPL45, MRPS12, MRPS14, MRPS15, MRPS16, MRPS17, MRPS18B, MRPS2,
MRPS21, MRPS22, MRPS23, MRPS26, MRPS27, MRPS28, MRPS31, MRPS5, MRPS7, MRPS9, MSH6, MTA2, MTDH, MTHFD1, MTPN, MTREX, MYBBP1A, MYH14, MYH9, MYL6, MYLK2, MYO1B, MYO1C, MYO3B, MYO6,
NAA38, NACA, NAF1, NAP1L1, NAP1L4, NARS1, NAT10, NBPF8, NBR1, NCAPD3, NCBP1, NCOA3, NCOA7, NEDD4, NEK9, NFKB1, NHP2, NIF3L1, NIP7, NIPSNAP1, NIPSNAP2, NKRF, NME1, NOA1, NOC2L,
NOC3L, NOC4L, NOM1, NONO, NOP14, NOP16, NOP2, NOP53, NOP56, NOP58, NOP9, NPM1, NRF1, NRIP1, NSMAF, NSUN2, NUCLEOLIN, NUDT1, NUDT16L1, NUDT21, NUMA1, NUP153, NUP205, NUP210, NUP214,
NUP88, NXF1, OAS3, P4HB, PABPC1, PABPC1L, PABPC3, PABPC4, PABPC5, PABPN1, PACS1, PAICS, PAIP2, PARP1, PAXIP1, PBRM1, PCBD1, PCBP1, PCBP2, PCMT1, PDCD6, PDHB, PDIA3, PDIA6, PDXK,
PEBP1, PELP1, PES1, PFN1, PFN2, PGAM2, PGAM5, PGK1, PHB1, PHB2, PHF20L1, PHF5A, PHF6, PHGDH, PICALM, PIK3R4, PIP, PIP4K2A, PIP4K2B, PIP4K2C, PKM, PKP1, PKP3, PLA2G12A, PLCD3,
PLEC, PLK1, PLOD1, PLOD3, PLRG1, PLS3, PNN, PNO1, PNPLA6, POF1B, POFUT2, POLR1A, POLR1C, POLR1G, POLR2A, POLR2E, POLRMT, POP1, PPA1, PPAN, PPIA, PPM1G, PPP1CA, PPP1CC, PPP1R10,
PPP2CA, PPP2R1A, PPP2R2B, PPP3CB, PRDX1, PRDX2, PRDX3, PRDX4, PRDX6, PREPL, PRH2, PRKAA1, PRKAG1, PRKCI, PRKCZ, PRKDC, PRKRA, PRMT1, PRMT5, PROSER2, PRP4K, PRPF19, PRPF3, PRPF31, PRPF38B,
PRPF39, PRPF4, PRPF6, PRPH, PRRC2C, PSIP1, PSMA6, PSMB1, PSMB2, PSMB5, PSMC3, PSMC4, PSMC6, PSMD1, PSME3, PSPC1, PTBP1, PTCD3, PUF60, PUM3, PURA, PUS1, PWP1, PYGL, QARS,
QPCT, RAB11FIP5, RAB15, RAB1A, RAB33B, RAB39A, RAB3GAP2, RAB7A, RACK1, RAE1, RALY, RANBP2, RANBP6, RANBP9, RARS1, RBBP4, RBBP6, RBBP7, RBFA, RBM10, RBM14, RBM15, RBM19, RBM25, RBM26,
RBM28, RBM3, RBM34, RBM39, RBM42, RBM43, RBM47, RBM4B, RBMX, RBMXL2, RCBTB1, RCC2, RCN2, RDX, RFC1, RFC2, RFC4, RFC5, RMDN3, RNF2, RNMT, RNPS1, RO60, RPF2, RPL10,
RPL10A, RPL10L, RPL11, RPL12, RPL13, RPL13A, RPL13AP3, RPL14, RPL15, RPL17, RPL18, RPL18A, RPL19, RPL21, RPL22, RPL23, RPL23A, RPL24, RPL26, RPL26L1, RPL27, RPL27A, RPL28, RPL29, RPL3,
RPL30, RPL31, RPL32, RPL34, RPL35, RPL35A, RPL36, RPL36A, RPL36AL, RPL37A, RPL38, RPL3L, RPL4, RPL5, RPL6, RPL7, RPL7A, RPL7L1, RPL8, RPLP0, RPLP1, RPLP2, RPN1, RPN2, RPS10,
RPS11, RPS12, RPS13, RPS14, RPS15, RPS15A, RPS16, RPS17, RPS18, RPS19, RPS2, RPS20, RPS23, RPS24, RPS25, RPS26, RPS27, RPS27L, RPS28, RPS29, RPS3, RPS3A, RPS4X, RPS4Y1, RPS5,
RPS6, RPS7, RPS8, RPS9, RPSA, RPTN, RRBP1, RRP1, RRP12, RRP1B, RRS1, RSL1D1, RSL24D1, RTCB, RTRAF, RUVBL1, RUVBL2, S100A11, S100A16, S100A8, S100A9, SAMHD1, SAP18, SART1, SART3,
SCML1, SCN1A, SCOC, SCYL2, SDAD1, SDHA, SDHB, SEC23A, SEC23B, SEC24A, SEC24B, SEC24C, SEC31B, SEPSECS, SERBP1, SERPINB13, SERPINB2, SERPINB3, SERPINB4, SERPINH1, SETD1A, SF3A1, SF3B1, SF3B2, SF3B3,
SF3B4, SFN, SFPQ, SGPL1, SHOC2, SIN3A, SIPA1L2, SLC1A3, SLC25A1, SLC25A3, SLC25A5, SLC25A6, SLC27A2, SLC3A2, SLC7A6, SLIRP, SLK, SLTM, SMARCA4, SMARCA5, SMARCB1, SMARCC1, SMARCC2, SMC1A, SMN2,
SMTN, SND1, SNRNP200, SNRNP27, SNRNP70, SNRPA, SNRPA1, SNRPB, SNRPB2, SNRPC, SNRPD1, SNRPD2, SNRPD3, SNRPE, SNRPF, SNRPG, SOX15, SPRR1B, SPTAN1, SPTBN1, SQSTM1, SREK1, SRP14, SRP9, SRPK1,
SRPK2, SRPRB, SRRM1, SRRM2, SRRT, SRSF1, SRSF10, SRSF11, SRSF2, SRSF3, SRSF4, SRSF5, SRSF6, SRSF7, SSB, SSBP1, SSR1, SSR4, STAU1, STAU2, STBD1, STIP1, STRAP, STRBP, SUMO3,
SUPT16H, SYNCRIP, SYNE1, SYNGAP1, TAB1, TAB3, TAF15, TAF2, TAGLN2, TARBP2, TARDBP, TARS2, TBC1D15, TBC1D2B, TBL2, TCOF1, TCP1, TEFM, TENM3, TERF1, TERF2, TEX10, TF, TFB2M, TFG,
TFRC, TGM1, TGM3, THOC6, THRAP3, TIA1, TIAL1, TIMM50, TJP1, TMA16, TMC1, TMED10, TMEM160, TNIK, TNRC6B, TOGARAM1, TOLLIP, TOP1, TOP2A, TOP2B, TPI1, TRA2A, TRAP1, TRIM21, TRIM24,
TRIM28, TRIM45, TRIP12, TRMT112, TRMT6, TRMT61A, TSLIG3A, TSLIG3B, TSR1, TSR2, TTBK2, TUBA1C, TUBA4A, TUBB, TUBB1, TUBB2A, TUBB4B, TUFM, TUT4, TWF2, TXN, U2AF1, U2AF2, U2SURP, UBA5,
UBA52, UBAP2L, UBB, UBC, UBTF, UFL1, UNC45A, UNC80, UPF1, USP10, USP39, UTP14A, UTP23, UTP3, VANGL1, VCP, VDAC2, VIM, VSIG8, VTN, WBP2, WDFY3, WDR11, WDR18, WDR26,
WDR36, WDR45B, WDR5, WDR62, WDR77, XRCC5, XRCC6, XRN2, YAE1, YBX1, YBX2, YBX3, YTHDC2, YTHDF2, YWHAB, YWHAE, YWHAG, YWHAH, YWHAQ, YWHAZ, ZBTB16, ZC3H18, ZC3H4, ZC3HAV1, ZC3HAV1L,
ZCCHC3, ZFP91, ZHX1, ZNF326, ZNF346, ZNF510, ZNF622, ZNF638, ZNF787, ZRANB2
